# biotin transmembrane transporter activity

Organism: Sus scrofa
Source: Gene Ontology annotations
Aspect: molecular function
Evidence codes: IEA electronic annotation; ISS sequence or structural similarity

Enables the transfer of biotin from one side of a membrane to the other. Biotin is cis-tetrahydro-2-oxothieno(3,4-d)imidazoline-4-valeric acid; the (+) enantiomer is very widely distributed in cells and serves as a carrier in a number of enzymatic beta-carboxylation reactions.

Genes annotated directly (3):
- ABCG2A (ATP binding cassette subfamily G member 2A): enables, ISS
- SLC27A1 (solute carrier family 27 member 1): enables, IEA
- SLC5A6 (solute carrier family 5 member 6): enables, IEA

Identifier: GO:0015225
Parent terms: is a monocarboxylic acid transmembrane transporter activity; is a vitamin transmembrane transporter activity; is a sulfur compound transmembrane transporter activity
